Organism: Homo sapiens
Source: GenCC gene-disease validity submissions

Genes (1):
- NPC2 (NPC intracellular cholesterol transporter 2): strong (autosomal recessive, Ambry Genetics); definitive (autosomal recessive, ClinGen) PMID:11125141 PMID:11567215; strong (autosomal recessive, Genomics England PanelApp); strong (autosomal recessive, Labcorp Genetics (formerly Invitae)) PMID:25145893; 4 more

Disease: Niemann-Pick disease, type C2
Identifier: MONDO:0011873
